# smoothened signaling pathway

Organism: Sus scrofa
Source: Gene Ontology annotations
Aspect: biological process
Evidence codes: IBA biological aspect of ancestor; IEA electronic annotation

The series of molecular signals generated as a consequence of activation of the transmembrane protein Smoothened.

Genes annotated directly: involved in, IBA; IEA (10):
- TCTN2 (tectonic family member 2)
- IHH (Indian hedgehog signaling molecule)
- STK36 (serine/threonine kinase 36)
- SHH (sonic hedgehog signaling molecule)
- IFT25 (intraflagellar transport 25)
- GLI2 (GLI family zinc finger 2)
- SMO (smoothened, frizzled class receptor)
- DHH (desert hedgehog signaling molecule)
- TCTN3 (tectonic family member 3)
- GLI3 (GLI family zinc finger 3)

Genes annotated directly: involved in, IEA (17):
PKD2L1 B9D1 EVC CC2D2A TMEM231 KIAA0586 TMEM17 ULK3 PTCHD1 DYRK2 EVC2 CHRD CDON IFT56 IFT172 GLI1 MAP3K10

Genes annotated directly: involved in, IBA (8):
- GPC2 (glypican 2)
- DISP2 (dispatched RND transporter family member 2)
- HIPK1 (homeodomain interacting protein kinase 1)
- HIPK2 (homeodomain interacting protein kinase 2)
- MGRN1 (mahogunin ring finger 1)
- SCUBE3 (signal peptide, CUB domain and EGF like domain containing 3)
- STIL (STIL centriolar assembly protein)
- SCUBE1 (signal peptide, CUB domain and EGF like domain containing 1)

Identifier: GO:0007224
Synonyms: hedgehog signaling pathway; smoothened signalling pathway
Parent terms: is a cell surface receptor signaling pathway
